embryonic labral segment
Drosophila melanogaster, FlyBase phenotype annotations (phenotypic class, or the anatomical structure affected)

Any labral segment of the embryo.

Identifier: FBbt:00000159
Parent terms: is a labral segment; is a embryonic procephalic segment

Genes whose perturbation gives this phenotype (9):
- cnc (cap-n-collar): cnc<05561> PMID:7867505; cnc<VL110> PMID:7867505; cnc<EB6> PMID:7867505; 1 more
- croc (crocodile): croc<75-3> PMID:7489720; croc<5F59> PMID:7489720; croc<UH> PMID:7489720
- exu (exuperantia): exu<1>
- mam (mastermind): mam<5> PMID:28305500
- N (Notch): N<3> PMID:28305500
- sls (sallimus): sls<C138> PMID:7498774
- stau (staufen): stau<1> (non-rescuable maternal effect) PMID:28306055
- tor (torso): tor<3> (maternal effect) PMID:2492966; tor<7> (maternal effect) PMID:2492966; tor<8> (maternal effect) PMID:2492966; 5 more
- trk (trunk): trk<1> (maternal effect) PMID:2492966; trk<3> (maternal effect) PMID:2492966; trk<2> (maternal effect) PMID:2492966; 3 more
